Organism: Homo sapiens
Source: Enrichr library Azimuth 2023
Set type: marker genes of a cell type
Resource: https://azimuth.hubmapconsortium.org/

Genes (9):
AIF1 COTL1 FCN1 IL1B LYZ S100A12 S100A8 S100A9 VCAN

Gene list: Lung V2 (HLCA)-ann Level 4-Classical Monocytes
